Transcription factor: TFAP2D (transcription factor AP-2 delta)
Species: Homo sapiens
Database: ChEA3 tissue library, endocrine glands
Content: genes co-expressed with the factor in samples of this tissue

Co-expressed genes (300):
DEFB115, CUL4AP1, HOXD12, AC004062.2, OR5M14P, PUDPP3, MTND1P35, RP11-56P9.6, MTCO3P10, CCNJP1, RP11-702C7.2, RP11-179G8.1, RP11-617O8.1, KRTAP21-4P, OR2G2, FUNDC2P3, MRGPRX4, RP11-252O18.2, KRTAP9-9, RP11-111A24.1, RP11-38O14.6, MRM3P1, OR2AS1P, RP11-440L16.1, RRM2P4,
CARS1P1, RP11-321L2.3, UBE2V1P11, BNIP3P2, CTD-2345H1.1, LRRC34P2, NDUFS5P6, RP11-432M8.10, RP11-662I13.1, RP4-657M3.2, RP13-313G19.2, OR4V1P, RP11-457D20.1, RP11-385N17.3, RP1-21P18.1, RP11-22C8.1, OR10A3, OR4X2, RPL12P48, KB-1582A10.1, OR6N1, XTBD1P3, XXBAC-BPG299F13.16, DUX4L13, RP11-33E15.1,
HOXD13, OR10J8P, HCFC2P1, ADAM24P, NR1H5P, OR5M13P, RP11-790I12.3, OR3B1P, HSFY1P1, RP11-315O8.1, OR5BN1P, AC019178.2, RP11-569H17.1, RP11-180I4.1, RP11-493E3.2, RPL13AP, OR4D11, RPF2P2, OR51C4P, OR4C2P, OR5AP2, IGHVII-30-1, OR2M4, PCNPP2, CTD-2545G14.2,
RP11-688D15.2, RP4-539M6.18, USP17L21, AC004866.3, RP11-573G6.2, GS1-466O4.2, OR5BN2P, MTND2P18, RP4-800O15.3, CTD-2151A2.3, RP1-202I21.3, RP11-344N17.11, AC110754.3, CYCSP44, MTCO3P4, RP11-348M3.6, RP11-485B17.12, RP11-75N20.2, RP11-796L2.1, OR4C11, HMGN1P32, LLNLF-191E4.2, MTND2P25, RARRES2P8, RP11-529A4.16,
BSNDP4, OR6C71P, RP1-203C2.2, AC010967.1, KRTAP4-3, OR7A11P, OR4A13P, KRTAP4-5, AC114973.1, CTC-661I16.2, OR1A1, MARK2P10, XXBAC-B33L19.10, SLC20A1P3, NRBF2P1, RP11-753E22.3, HPRT1P3, HMGB1P32, AC004987.10, RP11-1037D22.1, CTB-60E11.12, IGLVIV-53, BECN1P2, AC010468.3, RP11-269M20.2,
AC114814.2, CNN2P11, HAUS8P1, OR7G15P, OR8K4P, RP11-1360M22.10, RP11-162D9.1, RP11-515C16.7, RP11-593F5.1, SRD5A1P1, SSX19P, ARL2BPP6, RP11-157E21.2, ABC9-43961700F1.1, CTB-147N14.7, FXYD6P3, OPN1MW2, OR6C64P, RP11-143E21.1, RP11-432M8.15, RP11-646E18.3, TPRX1P1, RP11-419N10.6, AC007064.29, MTCO3P1,
OR4P4, TPT1P8, RP3-393B19.1, TOMM20P3, SRMP1, OR10AK1P, MRPS16P1, RP1-50A13.1, PPP1R1AP2, FAM197Y1P, RP11-5O23.1, MTND1P30, IGLVIV-66-1, VN1R68P, GS1-466O4.5, VN1R65P, OR4C16, RP4-639J15.2, OR6U2P, MTND1P31, RP4-555N2.4, OR5M9, OR5L2, OR10U1P, NDUFS5P3,
RP11-775E10.1, OR4A44P, MTCYBP8, RP11-468N14.10, RP11-535I24.2, MED15P4, OR52A1, OR4A42P, IQCF6, RP11-681H10.1, AC013442.1, DUTP5, RP11-304C16.2, GNAI2P1, TAAR2, SNRPEP10, NF1P3, CSF2RBP1, RP11-1072C15.7, KRT16P5, H2BW1, MTCO1P49, ELOCP30, RP11-10F11.3, JCHAINP1,
RP11-12D5.6, FAM166AP9, AC104698.2, ABHD17AP8, OR51F1, RP11-32B5.5, RP11-227H4.1, MTND6P8, CBX3P8, MOB1AP2, NDUFA5P1, C2orf69P1, CYCSP20, GS1-466O4.3, LL22NC03-123E1.5, RP4-591B8.3, OR4A3P, RP11-113D6.9, GARS1P1, OR4D2, HIGD1AP4, SLC25A20P1, RP11-45J1.1, RP6-204F4.2, RP11-164N20.2,
RP11-21C4.4, RP3-450M14.1, AB019438.66, KRTAP3-3, LEUTX, RP11-560L11.1, RP11-169E6.3, RP11-289I10.3, RP11-893G17.4, RP11-157E21.3, TOMM22P3, RP11-72M10.8, ZDHHC20P3, BRD9P1, RP11-362M19.1, AC005741.2, RPS21P8, OR8U8, RP11-432M8.2, MTCO2P25, RP11-657G5.2, RP11-335M9.1, HNRNPRP2, KRTAP19-2, OR4R3P,
RP11-144A16.5, RP11-163O19.1, RP11-29A2.1, RP13-146A14.1, UBTFL10, RP3-364H10.1, TRIM60P16, RP13-977E11.1, OR52E3P, MTND6P20, OR8V1P, RP11-136B18.1, RP11-432M8.3, CDY11P, CTD-2535P7.2, RP11-521F1.1, RP11-524L6.3, RP11-651H2.1, CST9LP2, CTD-2526A2.6, RP5-945F2.1, OR8J1, RP11-403N16.5, AC018865.11, RP11-75A5.1,
RP11-616M22.9, IL9, RP11-79J24.1, CTD-3051L14.14, ANKRD36P1, CTD-2206N4.1, CTD-2309H9.4, OFD1P18Y, RP11-593P24.4, RP11-5C23.4, AC151960.1, AC006328.9, CH17-223I5.1, CLUHP2, GU182343.7, IGKV2D-19, IGLVVII-41-1, RP1-20I3.3, RP11-485B17.9, RP11-693I21.1, RP11-73B8.3, RP11-131J4.12, RPP40P2, TUBB4BP1, AC002523.1
